Organism: Homo sapiens
Source: Harmonizome dataset COMPARTMENTS Text-mining Protein Localization Evidence Scores 2025
Set type: cellular component
Association: protein-cellular component associations from automated text-mining of biomedical literature
Measurement: association by text-mining

Genes (404):
CIPC, SCAF1, GH2, EXOG, POLGARF, LRBA, CES1, ACADS, CRNN, CEL, SCAF4, MAN2C1, CES2, GLYR1, SCAI, TRIM31, LOXL2, FBF1, PGLYRP3, FN1, TCHHL1, TFPI, XYLB, HAO1, CTBS,
CHERP, BDH1, LOC102724560, BIN3, MANBA, BRD3, PXYLP1, BCL10, ADCY10, SORD, MED28, TBL1X, RPTN, PHKA2, YDJC, AMOTL2, HPR, PLEKHG4, RASA4, TCHH, CEBPD, ARSL, FKBP4, SPTBN2, AMY2A,
OTUB1, ALMS1, EXO1, MAN2B1, ASZ1, HSPD1, SORBS3, TPI1, AMY1B, RAD51, CHIT1, USP45, FLG2, CHIA, GALP, TTR, FLG, HMGA1, FKBP5, AMDHD2, ADIG, HRNR, SDE2, MGAM, NKAIN2,
MGAM2, AMY2B, NOL4, CCDC22, HSPE1, SRPX2, CPLANE2, SPARC, PGK1, ACCS, TBCA, ACSBG1, SIAE, DOCK1, GALK1, ING3, SLC26A2, GABBR1, DOCK2, ADH5, CTRB2, CTRB1, AOC3, PPP1R8, IQGAP1,
KRT5, OTUB2, GNPDA2, ERV3-1, PYDC1, ERVFRD-1, CORO2A, SLC9C1, IDNK, ERVW-1, HTRA1, PGBD2, CUL9, GBA2, PSME4, FNTA, APOBEC3C, SECISBP2, GGACT, C8G, CHD7, DPEP1, ETFA, PRKD1, PGBD4,
GLDN, FZD10, CDSN, DPYS, NTAN1, NRBF2, FAHD1, FDPS, GNPDA1, PCSK6, ZPR1, ETFB, SKAP2, GBE1, HNMT, VWA1, GAPDH, PHF12, MCM3AP, ZNF79, SKAP1, DRC4, LAGE3, PARP10, ZKSCAN7,
PKM, TMPRSS15, NFS1, FAM20B, SUSD1, LCE6A, CDH17, AACS, NPAT, PARP12, CUL4A, GOLPH3, GGPS1, RPE, PPEF1, LCE5A, TMEM132B, CLPX, RHBDL2, NAGA, PFKM, R3HCC1L, MLEC, EBF3, KLK15,
GSDMB, ACE, FUOM, ADH7, PAPSS1, SUMO1, GBA1, WNT6, CLPP, CNTN5, PLAAT2, PRSS58, TKT, RNF103, TYRP1, SH2B3, CUL7, S100A1, TALDO1, APOE, PAPSS2, WDFY2, HSPB6, FGG, AMOT,
LY75-CD302, LCE1C, PSMD2, ARHGAP9, DR1, ERI2, ACY1, TMEM132E, ADAMTS1, GRPEL1, MYOM2, OAF, NIFK, DNAJC4, AASDHPPT, PGLS, EFS, LEMD3, CPA6, AFF4, PGBD1, TFDP3, INTS6, S100A11, HBD,
TECR, CLEC9A, KIF11, AGA, GNPNAT1, NICN1, NDUFA6, CUL4B, CIMAP1B, PMVK, CUL5, TGM1, CSNK2B, ARAF, MINDY1, HMGCR, COG4, MTR, RNPEP, NOC2L, PIGP, APH1A, HSP90AB1, COPS2, IVL,
KSR1, CDR2, CMBL, YME1L1, HSP90AA1, PDS5B, CUL1, SENP3, HRH2, TMPO, CUL2, ATIC, LLGL1, GJB7, SRC, ST13, PTPN13, INS, RRAGB, TAX1BP3, SOAT1, PHGDH, ALG3, ALPP, KY,
PXDNL, GCG, PXDN, POLDIP3, PSMD5, ENDOU, DNAJC5, AKAP1, THOP1, COASY, NUTF2, PEPD, CTTNBP2, TRNAU1AP, MRPL58, RPLP2, PATJ, UFSP1, TJAP1, CHMP4B, SOAT2, BIN1, MMUT, DUSP15, TMEM132A,
LCTL, S100A8, TFRC, FLNB, MAPK8IP3, SPRR2G, ADH6, PSENEN, SP3, KRT14, CPA5, PPME1, NEO1, BSCL2, BPNT1, GAS1, ASB1, VWF, CFB, BIN2, JUN, NAT8, THBS3, MYC, HSPA4,
EHHADH, BLVRB, CRH, SMCO4, LYPD8, NISCH, CELA1, MDH2, GRPEL2, CNFN, HYI, CD4, GLB1, DNA2, OLR1, LIPJ, POLL, TMEM132D, RARRES2, LPP, PAPOLG, GAPDHS, PMEL, GATAD1, DPM1,
IFNA2, ERLN, PCNA, OGA, CSN1S1, DHFR2, EBF1, DHFR, CA3, DNAJC2, CHDH, PGLYRP1, BIK, SALL1, SLC35B4, NXT2, ACP3, CLEC4A, MFGE8, ACP6, ADH1A, CD34, DPEP3, PARP8, ITFG1,
ACAA2, ZNF85, ACSM2B, PCDHGA5, SAA2, CACNG7, RPIA, RAB40C, DKK3, IL6, PGPEP1, BTBD9, STRIP2, KCTD10, JMJD6, TKFC, FDX1, TREH, TJP1, PCDHGB7, SLC27A5, WIPF3, NR3C2, LGALS3, DKK2,
ALPK2, PRM3, FBP1, NR0B1

Set: Cellulosome
An extracellular multi-enzyme complex containing up to 11 different enzymes aligned on a non-catalytic scaffolding glycoprotein. Functions to hydrolyze cellulose. (Gene Ontology, GO_0043263)
Link: http://amigo.geneontology.org/amigo/term/GO:0043263
